Disease: autosomal dominant nonsyndromic deafness 56
Species: Homo sapiens
Database: Rat Genome Database disease ontology annotations
Description: An autosomal dominant nonsyndromic deafness that has material basis in mutation in the TNC gene on chromosome 9q33.
Identifier: DOID:0110581
Synonyms: autosomal dominant deafness 56; AUTOSOMAL DOMINANT NONSYNDROMIC HEARING LOSS 56; DFNA56
Parent terms: is a autosomal dominant nonsyndromic deafness
Evidence codes: IAGP association of genotype and phenotype

Genes annotated directly (1):
- TNC (tenascin C): IAGP from ClinVar; IAGP from OMIM; IAGP from ClinVar PMID:25741868; 1 more
